# Chronic endometritis

Organism: Homo sapiens
Source: DisGeNET, all sources
Class: Disease or Syndrome

Score below 0.1, mostly text-mined (14):
SDC1 IGFBP1 ESR1 ESR2 IGF1 IL10 IL17A LBR MMP9 RB1 TGFB1 RHOF RNF34 MIR27A

UMLS: C0238104
